Transcription factor: ZNF26 (zinc finger protein 26)
Species: Homo sapiens
Database: ChEA3 tissue library, cervix
Content: genes co-expressed with the factor in samples of this tissue

Co-expressed genes (300):
RPS6KA5, MCF2L2, HELB, METTL21A, SLC35E3, KLRD1, ZNF506, HNRNPA1P54, PCBD2, CNKSR3, CYP3A5, ZNF557, ZBTB8B, CEP43, ORAI2, ZNF382, RNF125, TMEM116, TRMT9B, PGM5P2, TOGARAM2, TRAPPC2, PARP15, TSLIG3C, TVP23C,
C15orf40, CHRNA7, DRAXIN, HINFP, KAT7, ADAMTSL3, LIN28A, ZNF70, EYS, CHST12, GFOD2, SHISA9, SSTR2, PLCE1, CCDC30, HLA-DQA1, AP4S1, DRC8, SCLY, DNASE1, PEX26, ALG11, HYKK, ASPA, ATXN3,
DACT3, PCSK7, MPV17L, ZNF674, ZBTB25, INO80C, MYH7B, AACS, SEC14L6, CCDC125, RGPD5, FAM221A, PLXDC1, ZNF268, PCDHA4, LRRC57, SRGAP1, RP11-99E15.3, INTS6, LINC02210, ASTN2, ATP9B, SAG, RP11-307A17.2, KIR3DX1,
GABPB2, EXOSC6, CFLAR, ASB3, PSMD9, AGO3, KIAA1328, WTIP, ST3GAL2, SFXN2, VPS53, RAD51C, REXO1L1P, ZBTB8A, ZNF519, USHBP1, PGBD4, CYSLTR1, TTYH1, TNFRSF9, RNFT2, ZNF101, ZNF844, CTC-394G3.2, TMEM41B,
FTO, CA5A, CDKAL1, WDPCP, NEDD4, RP11-286N22.8, FRK, ZNF814, PDE4C, NT5DC3, RPAIN, ZNF793, DUSP28, C2orf81, HCAR1, MRPS17P1, ZNF788P, GPALPP1, RP11-111M22.2, TCEANC2, A1BG, GUSBP3, C4orf36, RPS12P10, ZNF264,
CICP27, SPN, ATCAY, SLC27A5, CFAP54, CA5B, SULT1B1, CRX, NOL9, SLC24A4, ITIH5, ZNF320, RP11-697E23.1, C2CD3, RP11-10O17.1, MMS22L, RAD51D, NOPCHAP1, RP11-44K6.5, DAPK2, ZNF554, C3orf62, ZNF431, INPP5B, ZNF527,
ZNF419, KPNA5, CCL28, OR2AL1P, SH2D3A, MIPOL1, FSIP2, DISP2, SLC25A16, FAM228B, LIPG, PAAF1, CATSPERG, GLB1L3, ZNF891, LRCH3, OPRD1, MMACHC, CYB5R4, PDE6A, NKAP, AKAP5, MBD5, RPP14, TTC7B,
FGF13, NEK5, TIPE3, ZNF546, ZNF713, AP006285.1, AP006285.2, LCLAT1, KCNB1, RSKR, KCTD19, CAPS, MEIOC, NPFFR1, NMNAT1P2, RILPL1, ZNF321P, XPNPEP3, DEFA9P, PXMP4, NAIP, ARIH1, PIK3C3, NIBAN3, KRTAP10-2,
ZNF430, GNG4, FAM161A, FBXO48, RP11-366M4.14, ZNF8, CCR4, IYD, HIF3A, HOOK3, RPS27P12, KHDC1, HTN1, AP1M1, BBIP1, ZNF397, RPAP2, RP11-1152B5.1, ZNF774, LRTOMT, MTRFR, CBFA2T2, PSPN, ZNF283, ZC3H12D,
BCAS4, NDUFV3, ZCCHC13, AP5S1, TBC1D8B, C5AR2, GPR157, SCD5, TSPAN10, RNF115, VWA5B1, DEFB130A, RP11-1236K1.1, ABRAXAS1, KCNMB1, NANOG, TLCD2, YIPF4, PARD6B, RP11-728D14.6, ZBTB3, FAM241A, RP11-467M13.3, RP13-146A14.1, VENTXP5,
POLR2J3, RP11-503N18.5, TCP11X2, MTND6P6, BRDTP1, GRPEL2P1, NDUFB2P1, RP3-344J20.3, RPP40P1, VN1R71P, RASGRP3, KCNJ6, ORC6, EFCAB12, DOC2A, FBXL20, RP11-14J7.1, CLN5, ZNF667, TRIM41, RP11-275A14.1, SNX2P2, ARL17B, KIN, TMEM182,
IKZF3, PCDHB1, ABCC6, KRT18P54, FUT2, NMNAT1, MR1, MARVELD3, RP11-81B23.1, RP13-395E19.4, CERS5, ABHD1, SFI1, SAR1B, CCDC150, TMEM213, TRIM72, PDLIM1P3, BCDIN3D, SCRG1, ALDH2, DEFT1P, SCAND2P, RP11-182E14.1, THAP6
